Gene list: PMC4494690-12885 2015 1522 MOESM1 ESM.docx-3-EPHA8 EPHA8
Species: Homo sapiens
Database: Enrichr library Rummagene kinases
Study: PMC4494690
Set type: gene sets mined from supplementary tables of open-access papers
Resource: https://rummagene.com/

Genes (77):
- RALGPS1 (Ral GEF with PH domain and SH3 binding motif 1)
- MED1 (mediator complex subunit 1)
- OLFML2B (olfactomedin like 2B)
- NOVA1 (NOVA alternative splicing regulator 1)
- PMEPA1 (prostate transmembrane protein, androgen induced 1)
- MYO16 (myosin XVI)
- PPIE (peptidylprolyl isomerase E)
- ONECUT2 (one cut homeobox 2)
- RASGRP2 (RAS guanyl releasing protein 2)
- GRIA3 (glutamate ionotropic receptor AMPA type subunit 3)
- PBXIP1 (PBX homeobox interacting protein 1)
- SLC67A2 (solute carrier family 67 member 2)
- TOMM70 (translocase of outer mitochondrial membrane 70)
- HOXB3 (homeobox B3)
- HAS3 (hyaluronan synthase 3)
- SLC25A15 (solute carrier family 25 member 15)
- TAF4B (TATA-box binding protein associated factor 4b)
- BTBD8 (BTB domain containing 8)
- FOXP2 (forkhead box P2)
- PLSCR5 (phospholipid scramblase family member 5)
- INTS6 (integrator complex subunit 6)
- TPP2 (tripeptidyl peptidase 2)
- FZD5 (frizzled class receptor 5)
- FBXO36 (F-box protein 36)
- OXSR1 (oxidative stress responsive kinase 1)
- RFX4 (regulatory factor X4)
- HIPK2 (homeodomain interacting protein kinase 2)
- FAABTP (fatty acid amide binding transmembrane protein)
- SLC5A3 (solute carrier family 5 member 3)
- MARK1 (microtubule affinity regulating kinase 1)
- SOBP (sine oculis binding protein homolog)
- LRP2 (LDL receptor related protein 2)
- SOX5 (SRY-box transcription factor 5)
- EXOC5 (exocyst complex component 5)
- MYLK (myosin light chain kinase)
- MBNL1 (muscleblind like splicing regulator 1)
- TEAD1 (TEA domain transcription factor 1)
- FRS2 (fibroblast growth factor receptor substrate 2)
- CNPY3 (canopy FGF signaling regulator 3)
- PPARGC1A (PPARG coactivator 1 alpha)
- PNRC1 (proline rich nuclear receptor coactivator 1)
- IL16 (interleukin 16)
- TRO (trophinin)
- IGF1 (insulin like growth factor 1)
- SOS1 (SOS Ras/Rac guanine nucleotide exchange factor 1)
- LMBRD1 (LMBR1 domain containing 1)
- RBFOX2 (RNA binding fox-1 homolog 2)
- INHBB (inhibin subunit beta B)
- TM6SF1 (transmembrane 6 superfamily member 1)
- NFAT5 (nuclear factor of activated T cells 5)
- GFOD2 (Gfo/Idh/MocA-like oxidoreductase domain containing 2)
- SEC61A2 (SEC61 translocon subunit alpha 2)
- RHOBTB1 (Rho related BTB domain containing 1)
- SMS (spermine synthase)
- TNRC6B (trinucleotide repeat containing adaptor 6B)
- PTPRK (protein tyrosine phosphatase receptor type K)
- MDGA2 (MAM domain containing glycosylphosphatidylinositol anchor 2)
- RPS29 (ribosomal protein S29)
- RC3H1 (ring finger and CCCH-type domains 1)
- PHF19 (PHD finger protein 19)
- PHF20 (PHD finger protein 20)
- SSX2IP (SSX family member 2 interacting protein)
- MYT1L (myelin transcription factor 1 like)
- TOX (thymocyte selection associated high mobility group box)
- TNIP2 (TNFAIP3 interacting protein 2)
- SP1 (Sp1 transcription factor)
- SPIRE1 (spire type actin nucleation factor 1)
- PTGER3 (prostaglandin E receptor 3)
- NFIX (nuclear factor I X)
- LMBR1L (limb development membrane protein 1 like)
- RBBP6 (RB binding protein 6, ubiquitin ligase)
- HBE1 (hemoglobin subunit epsilon 1)
- GNG11 (G protein subunit gamma 11)
- ST3GAL4 (ST3 beta-galactoside alpha-2,3-sialyltransferase 4)
- PEA15 (proliferation and apoptosis adaptor protein 15)
- SRA1 (steroid receptor RNA activator 1)
- HP1BP3 (heterochromatin protein 1 binding protein 3)
